regulation of relaxation of muscle (GO:1901077)
Homo sapiens, miEAA, GO Annotations indirect mature

microRNAs (11):
hsa-miR-5580-3p, hsa-let-7a-3p, hsa-let-7b-3p, hsa-let-7f-2-3p, hsa-miR-1-3p, hsa-miR-1185-1-3p, hsa-let-7f-1-3p, hsa-miR-4789-5p, hsa-miR-3171, hsa-miR-1185-2-3p, hsa-miR-98-3p
